Benign neoplasm of bladder
Homo sapiens, DisGeNET, all sources

UMLS: C0154017
Class: Neoplastic Process

Score 0.3 or more (15):
ATM, ERBB3, ERCC2, FANCC, FGFR3, MTOR, HRAS, MDM4, NOTCH1, NOTCH2, RB1, TSC1, KDM6A, STAG2, TBL1XR1
